# GOBP_RESPONSE_TO_BLEOMYCIN

Organism: Mus musculus
Source: MSigDB 2026.2.Mm, GO biological process

response to bleomycin

Members (7):
- Abcg2 (ATP binding cassette subfamily G member 2 (Junior blood group))
- BC004004 (cDNA sequence BC004004)
- Birc2 (baculoviral IAP repeat-containing 2)
- Col6a1 (collagen, type VI, alpha 1)
- Ddx11 (DEAD/H box helicase 11)
- Fosl2 (fos-like antigen 2)
- Timeless (timeless circadian clock 1)

Exact source: GO:1904975
